# neuronal ceroid lipofuscinosis 1

Organism: Homo sapiens
Source: Rat Genome Database disease ontology annotations
Evidence codes: EXP inferred from experiment; IAGP association of genotype and phenotype; ISO sequence orthology; ISS sequence or structural similarity

A neuronal ceroid lipofuscinosis that is characterized by variable age of onset of symptoms (progressive dementia, seizures, and progressive visual failure) and lipopigment pattern of granular osmiophilic deposits, and has material basis in homozygous or compound heterozygous mutation in the PPT1 gene on chromosome 1p34.

Genes annotated directly (13):
- CLN5 (CLN5 lysosomal BMP synthase): IAGP from ClinVar PMID:20157158
- CLN6 (CLN6 transmembrane ER protein): IAGP from ClinVar PMID:21990111
- FIS1 (fission, mitochondrial 1): EXP from CTD PMID:21224254
- GFAP (glial fibrillary acidic protein): EXP from CTD PMID:21224254
- KCTD7 (potassium channel tetramerization domain containing 7): IAGP from ClinVar PMID:28492532
- MFN1 (mitofusin 1): EXP from CTD PMID:21224254
- PARP1 (poly(ADP-ribose) polymerase 1): EXP from CTD PMID:21224254
- PPARGC1A (PPARG coactivator 1 alpha): EXP from CTD PMID:21224254
- PPT1 (palmitoyl-protein thioesterase 1): EXP from CTD PMID:21224254; EXP from CTD PMID:9425237; IAGP from ClinVar; 31 more
- RPS6KB1 (ribosomal protein S6 kinase B1): EXP from CTD PMID:21224254
- SIRT1 (sirtuin 1): EXP from CTD PMID:21224254
- SYP (synaptophysin): EXP from CTD PMID:21224254
- TFAM (transcription factor A, mitochondrial): EXP from CTD PMID:21224254

Identifier: DOID:0110721
Synonyms: CLN1; INCL; infantile neuronal ceroid lipofuscinosis (INCL); neuronal ceroid lipofuscinosis 1, infantile; neuronal ceroid lipofuscinosis 1, variable age of onset; neuronal ceroid lipofuscinosis, infantile
Parent terms: is a autosomal recessive disease; is a neuronal ceroid lipofuscinosis
